Organism: Homo sapiens
Source: miEAA, NPInter precursor

microRNAs (1):
hsa-mir-210

microRNA set: hsa-miR-4763-3p
